Organism: Homo sapiens
Source: ChEA3 tissue library, lymphatic
Content: genes co-expressed with the factor in samples of this tissue

Co-expressed genes (300):
CD5, EEIG1, WIPF1, ETS1, NFATC2, RASAL3, CD6, TRAF1, CDKN1B, IKZF1, MSL3, FAM78A, RASA3, WDR82, PITPNC1, KHNYN, ITK, PPP2R5C, MAP3K14, PIK3IP1, CNOT6L, ATP1A3, XPO6, CEP120, FYN,
TRAV29DV5, MLLT6, TATDN2, SPOCK2, RUNX3, CD28, PPM1M, BICDL1, FMNL1, ACTR1B, ITPRIPL1, CYTH1, MAP3K5, NDST2, TRIM14, TRAV8-6, ZBTB4, PACS1, RNF44, MARCHF9, ITPKB, USP36, SIK3, CD3E, MSL2,
TRAV26-1, TRAV12-2, EPB41, COLGALT2, SYNGAP1, CXCR4, RNF220, TRAV12-3, FOXP3, P2RY10, TRAV3, FYB1, NLRP1, RASGRP1, KDM2A, GPRIN3, SMAP2, PHF1, TRAV24, CCDC88C, FNBP4, PIK3R1, PASK, CAB39, TRAV19,
TRAV27, TRAV10, PIP4K2A, DPEP2, ZBTB14, TRAV14DV4, EVL, ZBTB40, CASP8, RINL, TRAV23DV6, PHF12, SAFB2, JAK3, SFI1, TRAV35, ARHGEF1, PCNX2, PTPRC, BRPF1, DIAPH1, SEMA4D, ZFP36L2, RFFL, RELB,
UBASH3A, ATXN7, BTN3A1, CRTC2, RALGDS, DENND1C, TRAV38-1, JADE2, CBX7, FCHSD1, TRBV19, PBXIP1, RP11-686D22.10, STAT5B, ARHGAP45, TRAV13-1, TRAV25, SH3KBP1, CYLD, POU6F1, TRAV13-2, TRAV36DV7, GPR155, TNFSF8, CPSF7,
KDM6B, PRDM1, TRBV5-1, TRBV14, ELF1, TRBV2, CCR7, TPT1, ANKHD1, GFI1, ENO2, TRAV20, EIF2B5, DEF6, CDK5R1, ERCC5, GIMAP1, HECA, ASXL1, CDC42SE2, ZNF831, TRAV4, R3HDM4, AGAP2, MECP2,
JMJD7-PLA2G4B, SIDT1, DUSP16, CTLA4, ZBTB25, RXRB, FNBP1, CDR2, CST7, TRAV12-1, TRBV6-3, GNA13, TAF4B, DENND2D, LBH, SELL, GIMAP3P, CD84, SARAF, IRAK4, TRERF1, ARL4C, BIRC3, FBXW4, NFKB2,
TRAPPC10, BRD2, PFKFB3, POLG, CD7, SYTL3, ZC3H12D, CRTC3, RBM33, QRICH1, NELL2, PNMA3, HLA-F, PYGO2, CHD3, VILL, SYNRG, PHF10, RPL19, TRAV8-4, SLC7A6OS, CCR4, FRAT1, TRBV29-1, BTN3A3,
TRAV6, RPLP2, CXorf38, CSNK1G2, HPCAL4, VPS39, MTERF4, CLEC2D, ACVR1C, TRBV10-1, TIGIT, ZBTB2, CXCL3, ZAP70, RAPGEF1, SMAD3, NLRC5, HERPUD2, NR3C1, CREBBP, SLC35F3, HCG4, MPHOSPH8, IL1B, GPA33,
PPTC7, SERPINB2, TRBV5-4, PPM1B, GMIP, JOSD1, EEF1G, RNF166, CCSER2, PIANP, TRAV5, NTNG2, PDCD1, ZNF276, ANO9, ARHGAP25, SLAMF6, TRBV6-8, KIF21B, EML3, VAV1, AKNA, LRCH4, PPP6R1, KDM5C,
ZNF740, CELF1, TP53BP2, IL10RA, PPP4R3A, PDE3B, SUN2, MADD, TMC8, PHF2, SMARCA2, SF1, PBX4, ABHD17A, FAM107B, CACNA1I, SIPA1, EVI2A, TRBV7-9, NSMAF, ARID5A, PHF8, ZNF394, CNNM3, DGKZ,
HEATR9, PPP1R16B, PITPNM1, PLEKHG2, TRAV17, RASSF5, TXLNG, HIVEP2, SF3A1, TRIM66, RTP5, NCOA1, SLFN14, RPS25, SIGLEC18P, IRF4, NTN5, TRAT1, ABC13-47488600E17.1, ACSS1, PTGER4, AKAP17A, TUBGCP6, CXCL5, LY75

Transcription factor: STAT5A (signal transducer and activator of transcription 5A)
